Organism: Rattus norvegicus
Source: Gene Ontology annotations
Aspect: biological process
Evidence codes: ISO sequence orthology

Genes annotated directly (1):
- Hdac6 (histone deacetylase 6): involved in, ISO

GO term: polyubiquitinated misfolded protein transport
The directed movement of misfolded polyubiquitinated proteins in a cell, including the movement of proteins between specific compartments or structures within a cell.
Identifier: GO:0070845
Synonyms: polyubiquitylated misfolded protein transport
Parent terms: is a misfolded protein transport; is a polyubiquitinated protein transport
